# PMC9391581-mmc5.xlsx-WT KLF4 Vs GFP-gene Name KLF4

Organism: Homo sapiens
Source: Enrichr library Rummagene transcription factors
Set type: gene sets mined from supplementary tables of open-access papers
Resource: https://rummagene.com/

Genes (181):
CARNS1, UPK1B, FGR, CEACAM6, ANO1, CKMT1A, PSG4, CDSN, EPPK1, GPR37L1, BEST2, COMP, FAM25C, SMIM24, SACK1A, IGSF3, MYO7B, BMP6, FBP1, LY6D, NSG1, RAP1GAP2, B3GNT3, PRELP, CGN,
NGEF, ARC, SPNS2, COX6B2, ESAM, PSG6, LAD1, AIRE, KCNJ12, SHISAL1, PSG8, OVOL1, EEF1A2, TSPAN1, HBA1, TGM5, DMKN, CACNA1I, TLX2, CDH1, SGCG, KLF4, PODXL, CNFN, SLPI,
SLCO4A1, LINGO1, NTSR1, ABCC8, ENHO, MAL2, TH, GCNT3, USH1C, CD24, TGM1, TRH, KRT6A, FA2H, PRRT4, GJB4, HYAL1, PI16, REEP1, IGSF9, CEACAM1, AIF1L, KCNJ18, CKMT1B, SCNN1B,
KRT13, ITGB7, NECTIN4, KRT6C, LY6G6C, WNT16, HBA2, GJB3, PSTPIP1, ZDHHC11B, COL17A1, HSPA12B, BICDL1, CKM, SBSN, KRT16, ADGRB1, KRT6B, NPTX1, FAM25A, OTOF, RETREG1, PPL, LYPD2, TNNI3,
SPINK1, P2RY2, FIBCD1, CD79A, KLK11, IGF2, TPPP, MARVELD3, TNNT1, SOX8, KLK14, PSG7, CRYBA2, DNMT3L, MYO5B, AMZ1, TTC9, WNT9A, FLT1, DSP, ELF3, LRRC15, UPK3B, PPP1R3G, GPR17,
CHRNA3, SCARA5, KLRG2, TMC8, CEACAM5, DYSF, CLIC5, CNTFR, MUC3A, HPCAL4, CD52, ESRP1, LCN2, RGCC, CEACAM7, NFATC2, SLC9A3, KLK13, DLX3, WIPF3, CRB3, KLK10, LTF, PCDH1, MUC3B,
TM4SF19, FAM25G, MAB21L4, NOS3, CAMSAP3, PSG3, ZDHHC11, LIMS2, ITGB4, SCEL, ESPN, TRIM29, ELFN1, PSG9, SLURP1, NCF2, HMCN2, ACKR3, GJB2, TNXA, CKB, TNXB, SLC17A7, PTHLH, PKP1,
MAL, SLAMF9, TRPV1, ZBTB7C, PSG1, CPLX1

Study: PMC9391581
